GO term: protein-N-terminal glutamine amidohydrolase activity
Species: Candida albicans SC5314
Database: Gene Ontology annotations
Description: Catalysis of the reaction: N-terminal L-glutaminyl-[protein] + H2O = N-terminal L-glutamyl-[protein] + NH4+. This reaction is the deamidation of an N-terminal glutamine residue of a protein.
Identifier: GO:0070773
Synonyms: NtQ-amidase activity
Parent terms: is a hydrolase activity, acting on carbon-nitrogen (but not peptide) bonds, in linear amides; is a catalytic activity, acting on a protein
Aspect: molecular function
Evidence codes: IBA biological aspect of ancestor

Genes annotated directly (1):
- CAALFM_C203700WA (amidase): enables, IBA
